nuclear type mitochondrial complex I deficiency 28
Xenopus laevis, Alliance of Genome Resources disease annotations

A nuclear type mitochondrial complex I deficiency that has material basis in homozygous or compound heterozygous mutation in the NDUFA13 gene on chromosome 19p13.11.

Identifier: DOID:0112095
Synonyms: MC1DN28
Parent terms: is a autosomal recessive disease; is a nuclear type mitochondrial complex I deficiency
Evidence codes: IEA electronic annotation

Associated genes (1):
- ndufa13.L (NADH:ubiquinone oxidoreductase subunit A13 L homeolog): implicated via orthology, IEA based on NDUFA13 (Hsa)
